acetylcholine receptor activity
Xenopus tropicalis, Gene Ontology annotations

Combining with an acetylcholine receptor ligand and transmitting the signal from one side of the membrane to the other to initiate a change in cell activity.

Identifier: GO:0015464
Parent terms: is a transmembrane signaling receptor activity; is a postsynaptic neurotransmitter receptor activity
Child terms with annotated genes: G protein-coupled acetylcholine receptor activity (6)
Aspect: molecular function
Evidence codes: IBA biological aspect of ancestor; IEA electronic annotation

Genes annotated directly (1):
- chrng (cholinergic receptor, nicotinic gamma): contributes to, IEA | enables, IBA

Genes annotated directly: contributes to, IBA (6):
chrna1, chrna4, chrna5, chrna6, chrnb3, LOC101732933

Genes annotated directly: enables, IBA (5):
chrnb1 chrnb2 chrnb4 chrnd chrne

Further genes annotated to more specific terms (6):
- chrm1 (cholinergic receptor, muscarinic 1)
- chrm2 (cholinergic receptor, muscarinic 2)
- chrm3 (cholinergic receptor, muscarinic 3)
- chrm4 (cholinergic receptor, muscarinic 4)
- chrm5 (cholinergic receptor, muscarinic 5)
- LOC116411747 (histamine H3 receptor-like)
